Phenotype: gonad primordium
Species: Danio rerio
Database: ZFIN single-gene phenotypes, by affected structure or process
Description: Portion of tissue that gives rise to the immature gonad.
Identifier: ZFA:0001262
Synonyms: gonadal primordium; undifferentiated gonad
Parent terms: is a portion of tissue; part of reproductive system
Aspect: zebrafish anatomy

Genes whose perturbation gives this phenotype (3):
- dnd1 (DND microRNA-mediated repression inhibitor 1): (lacks all parts of type germ line cell) pu5Tg + MO1-dnd1 ZDB-PUB-151030-11
- fgf24 (fibroblast growth factor 24): (somatic cell morphology) fgf24<uc47/uc47> (AB) ZDB-PUB-170906-1; (somatic cell decreased amount) fgf24<uc47/uc47> (AB) ZDB-PUB-170906-1; (germ line cell decreased amount) fgf24<uc47/uc47> (AB) ZDB-PUB-170906-1; 4 more
- nr0b1 (nuclear receptor subfamily 0, group B, member 1): (decreased amount) nr0b1<zf716/zf716> (AB) ZDB-PUB-160610-17
